Organism: Caenorhabditis elegans
Source: WormEnrichr library Phenotypes WormBase 2018
Set type: genes associated with a phenotype

Genes (36):
aspm-1 cdc-25.1 cin-4 cpsf-4 cyb-1 cyb-2.1 cyb-2.2 cye-1 dad-1 dyrb-1 F33D11.10 fars-1 ify-1 K06A5.2 K08E5.4 klp-15 klp-16 knl-3 lin-5 mei-1 mei-2 mesp-1 mtr-4 ndc-80 nud-1
nxt-1 ostd-1 puf-3 rnr-1 rpa-1 sart-3 sds-22 syf-1 tom-1 top-2 zyg-11

Set: excess maternal pronucleus early emb WBPhenotype:0001165
